Organism: Homo sapiens
Source: miEAA, miRTarBase mature

microRNAs (27):
- hsa-miR-100-5p
- hsa-miR-10a-5p
- hsa-miR-10b-5p
- hsa-miR-1264
- hsa-miR-1277-5p
- hsa-miR-128-3p
- hsa-miR-132-3p
- hsa-miR-149-5p
- hsa-miR-181a-5p
- hsa-miR-18a-5p
- hsa-miR-190a-3p
- hsa-miR-203a-3p
- hsa-miR-210-3p
- hsa-miR-221-3p
- hsa-miR-30a-5p
- hsa-miR-3184-3p
- hsa-miR-329-3p
- hsa-miR-362-3p
- hsa-miR-3941
- hsa-miR-421
- hsa-miR-4789-5p
- hsa-miR-5011-5p
- hsa-miR-510-3p
- hsa-miR-603
- hsa-miR-6768-5p
- hsa-miR-8485
- hsa-miR-877-5p

microRNA set: SMCHD1
